cGMP biosynthetic process (GO:0006182)
Caenorhabditis elegans, WormEnrichr library Coexpression Predicted GO Biological Process 2018

Set type: genes predicted for the term from their co-expression with genes already linked to it

Genes (200):
aat-5, abts-3, acr-12, acr-2, acy-1, acy-2, aex-3, amt-2, amt-3, avr-14, bug-1, cab-1, cal-4, camt-1, cat-1, cca-1, ccb-1, cdka-1, cdkl-1, ceh-23, ceh-24, cha-1, che-11, che-12, che-3,
cho-1, ckk-1, ckr-2, clip-1, cmk-1, cpna-4, cpna-5, cwp-5, daf-37, daf-38, daf-5, daf-7, deg-3, dgk-1, dop-1, dop-2, dop-3, dop-5, dyn-1, eat-4, egl-10, egl-19, egl-2, egl-21, egl-3,
egl-47, egl-8, F10E7.9, F21D12.3, F54C9.7, flp-1, flp-18, flp-9, frm-3, gar-1, gar-2, gbb-1, gbb-2, gcy-15, gcy-18, gcy-23, gcy-32, gcy-8, glc-3, glr-1, glr-3, glr-5, gnrr-4, gpa-2, gpa-3,
gpa-7, gpcp-1, grk-2, ida-1, ift-139, inpp-1, irk-1, jnk-1, kcc-2, kcnl-2, kin-1, klu-1, klu-2, kvs-1, lad-2, lgc-30, lgc-38, lgc-39, lgc-4, lgc-41, lgc-46, lgc-56, lgc-57, lgc-58, lim-4,
lin-14, lite-1, lron-14, M03C11.1, madd-4, mapk-15, marc-5, mec-1, mec-17, mec-18, mec-4, mec-7, mec-9, mgl-2, mgl-3, mod-1, mps-1, nca-2, ncx-4, ncx-5, nhr-6, nlp-14, nmr-1, npr-16, npr-18,
npr-27, npr-28, npr-3, npr-4, olrn-1, osm-1, pde-1, pde-3, pde-4, pdfr-1, plc-1, ptl-1, ptp-3, qui-1, rab-3, rbf-1, rga-6, rimb-1, sad-1, sbt-1, scd-2, ser-2, ser-3, ser-7, slo-1,
slo-2, snet-1, snn-1, snt-1, snt-3, snt-4, snt-7, sol-1, sra-12, sta-1, sulp-1, syd-1, tag-180, tbc-16, tbc-18, tbc-8, tig-2, tmc-1, tom-1, tpa-1, trk-1, trp-1, trp-2, twk-17, twk-43,
tyra-2, tyra-3, ubc-17, ubc-21, unc-10, unc-103, unc-104, unc-13, unc-14, unc-17, unc-18, unc-2, unc-25, unc-31, unc-36, unc-41, unc-58, unc-64, unc-7, unc-73, unc-77, unc-79, unc-8, unc-80, unc-9
